Organism: Homo sapiens
Source: Enrichr library GO Biological Process 2026
Set type: genes annotated to a Gene Ontology biological process
Resource: http://www.geneontology.org/

Genes (47):
- AGT (angiotensinogen)
- AQP1 (aquaporin 1 (Colton blood group))
- B4GALT7 (beta-1,4-galactosyltransferase 7)
- BMI1 (BMI1 proto-oncogene, polycomb ring finger)
- CD300A (CD300a molecule)
- CD74 (CD74 molecule)
- CDC73 (cell division cycle 73)
- CDK4 (cyclin dependent kinase 4)
- CDK6 (cyclin dependent kinase 6)
- CDKN1A (cyclin dependent kinase inhibitor 1A)
- CTNNB1 (catenin beta 1)
- DAB2IP (DAB2 interacting protein)
- DDR2 (discoidin domain receptor tyrosine kinase 2)
- DHX9 (DExH-box helicase 9)
- E2F1 (E2F transcription factor 1)
- EMD (emerin)
- EREG (epiregulin)
- FBLN1 (fibulin 1)
- FN1 (fibronectin 1)
- FTH1 (ferritin heavy chain 1)
- GAS6 (growth arrest specific 6)
- GSTP1 (glutathione S-transferase pi 1)
- HTN3 (histatin 3)
- IGF1 (insulin like growth factor 1)
- LIG4 (DNA ligase 4)
- MED25 (mediator complex subunit 25)
- MIF (macrophage migration inhibitory factor)
- MORC3 (MORC family CW-type zinc finger 3)
- MYC (MYC proto-oncogene, bHLH transcription factor)
- NF1 (neurofibromin 1)
- NLRC3 (NLR family CARD domain containing 3)
- PARP10 (poly(ADP-ribose) polymerase family member 10)
- PDGFA (platelet derived growth factor subunit A)
- PDGFB (platelet derived growth factor subunit B)
- PDGFC (platelet derived growth factor C)
- PDGFRA (platelet derived growth factor receptor alpha)
- PEX2 (peroxisomal biogenesis factor 2)
- PLA2G1B (phospholipase A2 group IB)
- S100A6 (S100 calcium binding protein A6)
- SFRP1 (secreted frizzled related protein 1)
- SKI (SKI proto-oncogene)
- SPHK1 (sphingosine kinase 1)
- TP53 (tumor protein p53)
- TRIM32 (tripartite motif containing 32)
- WNT1 (Wnt family member 1)
- WNT2 (Wnt family member 2)
- WNT5A (Wnt family member 5A)

Gene list: Regulation of Fibroblast Proliferation (GO:0048145)
